Organism: Homo sapiens
Source: Harmonizome dataset GO Biological Process Annotations 2015
Set type: biological process

Genes (18):
PDZK1, SLC25A20, CPT1A, SLC22A5, CPT2, SLC22A1, PRKAG2, SLC22A2, SLC22A3, SLC22A4, SLC22A16, ACACA, CPT1B, PRKAB2, ACACB, SLC22A8, SLC25A29, PRKAA2

Gene list: quaternary ammonium group transport
The directed movement into, out of or within a cell, or between cells, by means of some agent such as a transporter or pore of quaternary ammonium compounds, any compound that can be regarded as derived from ammonium hydroxide or an ammonium salt by replacement of all four hydrogen atoms of the NH4+ ion by organic groups. (Gene Ontology, GO_0015697)
Link: http://amigo.geneontology.org/amigo/term/GO:0015697
